hmg-3 (FACT complex subunit ssrp1-B)
Caenorhabditis elegans, TFLink, small- and large-scale evidence

Targets (367):
aakg-1 act-1 act-2 act-3 agt-1 ahsa-1 ani-1 anmt-1 app-1 aqp-9 asg-1 atp-3 bag-1 bath-36 bris-1 btbd-10 bub-1 cap-2 cbd-1 cct-8 cdc-48.1 cdd-2 cdk-2 cdt-1 cec-5
ceclc-5 cel-1 cgh-1 chs-1 chst-1 cids-2 clec-126 clec-169 clec-57 clh-5 cls-2 cnk-1 coa-7 coh-4 col-127 col-185 col-38 col-40 col-72 copd-1 cox-5A cox-5B cox-6A cox-6B cox-6C
cpg-1 cpg-2 cpsf-1 cpt-2 crh-1 csr-1 cul-4 cyc-2.1 cyk-3 cyk-7 cyp-31A3 cyp-43A1 daf-31 dao-5 dcn-1 dcs-1 ddp-1 dhs-8 dld-1 dnj-12 dnj-19 dnj-22 dohh-1 dpy-26 drh-1
drr-2 dsh-2 edc-4 edg-1 eef-1A.1 eel-1 egg-1 egg-5 egg-6 egl-30 ehbp-1 eif-2Bgamma eif-3.E ell-1 emb-1 emb-27 emb-4 emc-6 epg-6 ets-5 ets-6 evl-14 far-4 fip-1 fli-1
fre-1 fust-1 gcy-35 gei-14 gfat-1 glh-1 glh-2 glh-4 gmps-1 grld-1 gskl-2 hel-1 hil-4 him-19 hip-1 his-1 his-2 his-3 his-48 hmg-3 hmg-4 hmgs-1 hpo-29 hrde-4 hrdl-1
hrpa-1 hrpf-1 hrpr-1 hrpu-1 hsp-6 hsr-9 ift-43 ima-2 imb-1 immt-2 imp-1 ins-37 ints-4 ints-5 inx-7 jmjd-1.2 kbp-4 kin-14 klp-16 kvs-3 larp-1 lea-1 lem-4 lep-2 lgg-3
lim-8 lin-23 lin-35 lin-5 lin-53 lin-54 lin-61 lsm-8 lsy-22 ltd-1 mafr-1 mans-1 mbf-1 mcm-2 mec-6 mei-2 mek-5 mel-32 memi-1 mex-5 mif-3 mlc-5 mma-1 mog-4 mpz-3
mrpl-1 mrpl-15 mrpl-17 mrpl-32 mrpl-36 mrpl-55 mrps-14 mrps-15 mrps-17 mrps-21 mrps-24 mrps-7 mrt-2 mtcu-2 mtx-1 mvb-12 nas-10 natc-1 ND3 ND5 nhr-255 nhr-47 nol-10 npp-10 npp-14
npp-23 npp-3 npp-9 nra-2 nstp-10 nud-1 nxf-1 oef-1 pab-1 pabp-2 paqr-1 paqr-2 par-2 par-3 par-5 pbs-1 pbs-3 pcaf-1 pcbd-1 pcf-11 pcn-1 pdi-3 perm-1 phip-1 pid-5
pif-1 pinn-1 plrg-1 popl-7 pot-3 pqn-20 pqn-51 pqn-71 prcc-1 prdx-2 prmt-5 prom-1 prp-19 puf-8 pygl-1 rab-18 rad-54.L ran-1 rbc-2 rbg-3 rbr-2 rec-1 rec-8 reps-1 rfc-4
rga-3 rgs-5 rheb-1 rib-2 rnp-8 rocf-1 rod-1 rom-4 rpb-6 rpl-12 rpl-15 rpl-18A rpl-3 rpl-38 rpl-5 rpl-7A rplp-1 rplp-2.2 rpn-5 rpn-9 rpoa-2 rps-15 rps-16 rps-19 rps-3
rpsa-1 rrf-3 rsp-1 rsp-2 rsp-5 ruvb-2 saps-1 sas-7 scc-1 sec-31 sel-10 set-16 set-21 set-5 sgo-1 sgt-1 sid-1 slc-25A32 slc-9B.2 slrp-1 sly-1 smg-1 smn-1 snpc-3.4 snr-1
snr-3 snr-4 snrp-200 snx-13 snx-3 sor-3 spas-1 spe-9 spk-1 spp-13 sql-1 srb-8 srh-16 srh-170 srh-269 srpa-68 srz-97 ssup-72 stn-2 suco-1 sup-35 sur-2 swsn-3 syf-2 syp-4
syp-6 syx-5 taf-11.3 tag-115 tasp-1 tba-2 tbb-1 tctn-1 tdc-1 toca-2 top-2 trap-1 try-3 ttc-7 twk-21 twk-45 twk-5 txdc-9 tyr-3 ubc-9 ubl-5 ubq-1 ubql-1 ubr-5 ufbp-1
ugt-12 unc-11 unc-112 unc-85 usp-46 usp-48 vbh-1 vha-9 vps-37 vps-51 vps-60 wago-4 wip-1 wrb-1 zen-4 zhp-2 ztf-28
